# nitric oxide biosynthetic process

Organism: Macaca mulatta
Source: Gene Ontology annotations
Aspect: biological process
Evidence codes: IBA biological aspect of ancestor; IEA electronic annotation

The chemical reactions and pathways resulting in the formation of nitric oxide, nitrogen monoxide (NO), a colorless gas only slightly soluble in water.

Genes annotated directly (4):
- NOS1 (nitric oxide synthase 1): involved in, IEA; IBA
- NOS2 (nitric oxide synthase 2): involved in, IBA; IEA
- NOS3 (nitric oxide synthase 3): involved in, IBA; IEA
- POR (cytochrome p450 oxidoreductase): involved in, IBA

Genes annotated directly: involved in, IEA (5):
CYB5B CYP1B1 CYB5R3 MTARC1 SPR

Identifier: GO:0006809
Synonyms: nitric oxide anabolism; nitric oxide biosynthesis; nitric oxide formation; nitric oxide synthesis
Parent terms: is a biosynthetic process; is a nitric oxide metabolic process
